Organism: Rattus norvegicus
Source: Alliance of Genome Resources disease annotations
Evidence codes: IEA electronic annotation

Associated genes (1):
- Il13 (interleukin 13): implicated via orthology, IEA based on IL13 (Hsa)

Disease: egg allergy
A food allergy that is an allergy or hypersensitivity to dietary substances from the yolk or whites of eggs, causing an overreaction of the immune system which may lead to severe physical symptoms.
Identifier: DOID:4377
Synonyms: allergy to eggs; egg allergies; egg hypersensitivities; egg hypersensitivity
Parent terms: is a food allergy
